CLEC3B (Homo sapiens): relations recorded in curated interaction databases

CLEC3B interacts with ANXA7 (IntAct/BioGRID) [PMID 21900206]; APP (BioGRID) [PMID 21832049]; ARPC1B (BioGRID) [PMID 36380368]; CDKN1A (IntAct/BioGRID) [PMID 21900206]; DISC1 (IntAct) [PMID 31413325]; FGF13 (IntAct) [PMID 17353931]; FMR1 (IntAct) [PMID 31413325]; GADD45A (IntAct/BioGRID) [PMID 21900206]; GSK3B (IntAct/BioGRID) [PMID 21900206]; HGF (BioGRID/HPRD) [PMID 12694198]; KRT18 (IntAct/BioGRID) [PMID 17353931]; OSTF1 (IntAct/BioGRID) [PMID 17353931]; OTUD4 (IntAct/BioGRID) [PMID 17353931]; PLAT (BioGRID/HPRD) [PMID 12694198]; PLG (HPRD) [PMID 10964919]; RPS6KA6 (IntAct/BioGRID) [PMID 21900206]; RPS6KB1 (IntAct/BioGRID) [PMID 21900206]; SH3GL2 (IntAct/BioGRID) [PMID 21900206]; THRAP3 (IntAct/BioGRID) [PMID 17353931]; TK1 (IntAct/BioGRID) [PMID 21900206]; USP48 (BioGRID) [PMID 36607699].